Organism: Homo sapiens
Source: Enrichr library Jensen DISEASES
Set type: genes associated with a disease
Resource: http://diseases.jensenlab.org/

Genes (15):
- TTN (titin)
- CHRNA4 (cholinergic receptor nicotinic alpha 4 subunit)
- TMPO (thymopoietin)
- MUSK (muscle associated receptor tyrosine kinase)
- TNFSF13B (TNF superfamily member 13b)
- LRP4 (LDL receptor related protein 4)
- KCNA4 (potassium voltage-gated channel subfamily A member 4)
- AGRN (agrin)
- BCHE (butyrylcholinesterase)
- HLA-DQA1 (major histocompatibility complex, class II, DQ alpha 1)
- CNTNAP2 (contactin associated protein 2)
- IQGAP1 (IQ motif containing GTPase activating protein 1)
- OMG (oligodendrocyte myelin glycoprotein)
- C3 (complement C3)
- ADRA1D (adrenoceptor alpha 1D)

Set: Myasthenia gravis
